# mantle zone of PPaA

Organism: Mus musculus
Source: Enrichr library Allen Brain Atlas
Set type: genes expressed above or below the brain average in a brain structure
Resource: http://www.brain-map.org/

Up-regulated or higher (301):
Napepld, Htra4, Pex3, Cdh23, Tmem106c, Il18rap, Epm2aip1, Sh3kbp1, Asl, Or4k5, Zscan20, Marchf3, Tac2, Lrat, Ngb, Gpx1, Pcsk1n, Thsd1, Plekhb1, Th, Ece2, Cdh4, Neu2, Frmpd2, Ereg,
Mapk15, Gad1, Pkd1l1, Gpr82, Lrrc36, Grb10, Timp2, Slc32a1, Fam20b, Rnasek, Amhr2, Vmo1, Rpn2, Tro, Dapl1, Ddx55, Wnt3a, C6ORF15, Ate1, Selp, Abat, Cdkn2c, Pramel13, ZNF519, Ly6h,
Grin3a, Usp11, Pcsk1, Vash2, Kcna5, Amy2b, Csrp1, Gpr50, Tpo, Cnn2, Dhx30, Lancl3, Ndn, Dpt, Nova1, Dlk1, Grik1, Nnat, Adamts13, Cog2, Pusl1, Tigd2, C14ORF39, Vps11, Map3k15,
Asb4, Ecel1, Gpx3, Slitrk6, Gpr17, Ifne, Cldnd2, Avp, Syt4, Cybb, Pax6, Ralb, Daam1, Fezf1, Glra3, Colec11, Esyt3, Slc6a11, Klhl25, Plekhg1, Vat1, Samd5, Rbbp6, Cadm1, Rps3,
Ascl1, Gal, Xpo1, Ly96, Tmem176a, Wfdc5, Siglecl1, Slc22a15, Adgrg1, Dync2h1, Krt8, Flcn, Cbln4, Usp29, Arhgap36, Rps15, Otp, Fbxo10, Oprm1, Clec1b, Gabrg1, Adra2a, Fah, Col22a1, Itih3,
Bmper, Kprp, Ednra, Tnnt1, Tmeff2, Oxt, Gad2, Rcn1, Otop3, Coq8b, Tmem183a, Ttll8, Col25a1, P3h3, Trp73, Adam21, Shc1, Isl1, Parp8, Hoxa10, Calb2, Wsb1, Tspan2, Spint2, Gja1,
Vat1l, Pspn, Resp18, Gramd1a, Gps1, Arl10, C16ORF52, Rnpc3, Fign, Fxyd6, Gpld1, Fhl1, Zbtb5, Erp29, Nkain2, Itgb6, Rab27b, Gpr101, Cbx7, Scg2, Snrnp70, Ube2h, Tmbim6, Prr12, Trpm1,
Zxdc, Prmt2, Cartpt, Trhr, Ddah1, Acer3, Ankrd22, Glp1r, Grpel2, Rpl11, Syt6, Tacr3, Cdc42ep2, Hcrt, Pdgfra, Cnot10, Angpt1, Acadsb, Atoh1, Rxfp3, Ctxn2, Tecta, Ccl24, Pmch, Gnb3,
Hc, Fubp1, Gnai2, ZNF408, SLC22A24, Gdpd2, Spef2, Cd200, Tppp3, Ncam1, Magel2, Ern1, Atp13a4, Syce3, Tmx1, Nr5a1, Pgrmc1, Sema4g, Nenf, Efcab9, Alk, Eef2kmt, Epo, Limk1, Mzf1,
Zcchc12, Mybph, Mttp, Prpsap2, Mtif2, ZNF483, Chrm5, Hap1, Ldoc1, Il36g, C12ORF10, Or10v1, Gabrq, Galnt5, Arhgap27, Txndc5, Baiap3, Pcdh17, Peg10, Retreg1, Ucn3, Ccdc180, Rnf180, Calcr, Esr1,
S100g, Hmgcll1, Tent5a, Nrsn2, Scn5a, Tfap2e, Pnoc, Iffo2, Eef1b2, Gpc3, Mesd, Clca2, Med29, Pcdh8, Cd99l2, Zdbf2, Ap4m1, Galr1, Lmbr1, Esr2, Get1, Sst, Eif3m, Podxl2, Pafah1b2,
Trh, Sema6c, Arvcf, Rps21, Wdr6, Tmx4, Ankrd2, Glra2, Npy2r, Tlr9, CYP2J2, Bex4, Eef1g, Rassf1, Rhbdd2, Vti1b, KIAA0930, Cpa3, Ache, Aamp, Abca9, Ddx39b, Camsap1, Tmem176b, Il27ra,
Vangl1

Down-regulated or lower (300):
Slc10a3, Gbp6, Pycr1, Adcy9, Ccr8, ZNF780B, P3h1, Abcc1, Stx19, Mybphl, Iqub, Dnase1l1, Nadk, Farsa, Paqr9, Thpo, Rhbdf2, Trim28, Gins3, Acat2, Asb5, Kank2, Aff1, Or2c1, Fpgt,
Tomm22, Foxk2, Ncf4, Spry1, Mbnl3, Adcy4, Atp7b, Ehmt2, Rem1, Zfand5, Wasf3, Cd3g, Zfp296, Fmr1, Ppfibp2, Shpk, Arrdc2, Ing3, Zkscan6, Skic2, Ube2d1, Sack1h, Myo1e, Pih1d1, Ube3b,
Pcdhac2, Hapln1, Trim33, Tbx22, Dtwd1, Osm, Oxa1l, Ppp1r14d, Phf21a, Gatad2a, Pars2, Porcn, Taf1d, Pou2f3, Sucnr1, Tmem238, C9ORF3, Wfikkn1, Rgs18, Tapt1, Dnd1, Cln8, Mex3d, Bin3, Hdhd3,
Glt1d1, Wdfy2, Pcgf5, Utp25, Ambn, Hmgcl, Prdm15, Ppp1r3d, Myo5b, Pram1, AKR1C3, Gata6, Kyat3, Sh3pxd2a, ZNF274, Tcf23, Ift46, Tyw3, Hlf, Myb, Mccc1, Cxcr2, Tgif1, Mysm1, Slc38a12,
Gfral, Larp4, Taf1b, Mrpl11, Ppargc1b, Rnf166, Igfbp6, Lamtor3, Ubl4a, Cdk5rap2, Gpam, Ubxn11, Alg1, Avpr2, Tnfrsf25, Prickle3, Fam174a, Cfp, Napsa, Gdf9, Nudt16l1, C3ORF30, Smoc2, Sag, Ramac,
Utp14a, Il11ra1, Septin5, Rabgap1, Ulk1, Snx17, Ppp4r3b, C3, Arhgap17, Polh, Yes1, Ehd2, Snx5, Pfkfb2, Dusp12, Polr3a, Serf2, Padi1, Pxmp4, Gcnt2, Sgpl1, Etfb, Ints5, Dhps, Nlrp2,
Cdc42bpb, Xtbd1, Timd4, Tent4b, Pou2f1, Cstf1, Bmp5, CCL13, Vrtn, Ubqln3, Pcgf3, Tubd1, Gramd2a, Rasgef1c, Irf4, Tmco4, Vps13a, Eif1ad, Trim10, Yipf2, Glyctk, Exoc4, Golph3, Cript, F9,
Lats2, Hdac4, Efna3, Abca6, Pex26, Olr1, Vax2, P2rx4, Adgrf2, Zfp583, Ranbp3, Scarf2, Stx6, Fbxl9, Ifngr2, Treml1, Arhgap15, Dok4, Lrrc14b, Tle2, Adat2, Sfrp1, Gml, Zfp277, Syt5,
Szt2, Vps18, Rhoj, Qtrt1, Rasa2, Yeats4, Erf, Fsip2, Lrrc57, C11ORF86, Clec5a, Pcdhgb1, Fam149b, Mtpap, Pacsin3, Bicdl1, Trmt61a, Kcnu1, Drc2, Dennd3, Ca5b, Ptk7, Hif1an, Hsd11b2, Zc3hav1l,
Ddx49, Pdgfb, Tspyl5, Acbd5, Mapk13, Sun2, Garin5a, Nrcam, Rtl4, Anxa1, Filip1, Ascc1, Pigo, Zc3h4, Brcc3, Rhpn1, Casq1, Egr2, Exosc1, Nr1d1, Slc25a37, Mrtfa, Cdk5, Slc7a6os, Nufip1,
Blzf1, Tmem44, Gtpbp6, Clec16a, C5ORF63, Brsk2, Fbxo27, Bri3, Stag1, Fam98b, Kpna4, Dpm2, Ntf3, Selenoi, Zik1, Mlx, Pcyt1a, Slc6a8, Eif3k, Supt7l, Rbp7, CCL3L3, Polr1c, Mbd4, Tubgcp4,
Cfap251, Zfp354b, Rnf19a, Zfp367, Wdr70, Or51s1, Abhd6, Intu, KIAA0196, Nfib, Suds3, Glcci1, Ccl19, Pop5, Ttbk1, Pcbd2, Aspg, Smo, Pla2g4b, Phf7, Gpr18, Napg, Pno1, Dbp, Abcd4
